Compound: SB-390523
Species: Homo sapiens
Database: Probes & Drugs

Targets (10):
- SLK (STE20 like kinase): inhibitor; biochemical pActivity 5.73
- GSK3A (glycogen synthase kinase 3 alpha): inhibitor; biochemical pActivity 6.21
- STK10 (serine/threonine kinase 10): biochemical pActivity 5.64
- GSK3B (glycogen synthase kinase 3 beta): inhibitor; biochemical pActivity 6.13
- CLK2 (CDC like kinase 2): inhibitor; biochemical pActivity 6.17
- CLK1 (CDC like kinase 1): inhibitor; biochemical pActivity 5.85
- CLK4 (CDC like kinase 4): inhibitor; biochemical pActivity 5.91
- TAOK1 (TAO kinase 1): inhibitor; biochemical pActivity 6.19
- TAOK3 (TAO kinase 3): inhibitor; biochemical pActivity 6.03
- CDC7 (cell division cycle 7): inhibitor; biochemical pActivity 6.97
